Organism: Homo sapiens
Source: Harmonizome dataset DISEASES Experimental Gene-Disease Association Evidence Scores
Set type: disease
Association: gene-disease associations by integrating evidence from experimental studies
Measurement: genetic association by data aggregation from genome-wide association and other genetic association studies

Genes (65):
IRF4 IKZF1 BAK1 ARID5B WSB1 RPLP1 ACOXL FARP2 IRF8 PRKD2 PYGL HLA-DRB1 TP63 OR8U3 MAP1LC3B2 HLA-DQA1 ST8SIA6 DKK1 CDKN2A MTAP MYRIP SP140 ZNF221 CEBPE FKRP
CYLC2 IL15 SPATS2L PPP2R5E SLCO3A1 PTPRJ DDC SKA1 NCOA3 INTS10 CCDC170 RYR2 TBXAS1 ELMO1 KCNE4 DGKB PPP4R4 ST6GALNAC3 PPARGC1A WDR11 MMADHC CPEB1 PRMT3 MAGI2 NOX3
PDE4B CENPF BRMS1L RIT2 KCNMB2 LMBRD2 GCSAML CFHR2 MAML2 NPFFR1 GATA3 TIGAR PARD3 METTL4 DISC1

Gene set: leukemia
A cancer that affects the blood or bone marrow characterized by an abnormal proliferation of blood cells.. A progressive, malignant disease of the blood-forming organs, characterized by distorted proliferation and development of leukocytes and their precursors in the blood and bone marrow. Leukemias were originally termed acute or chronic based on life expectancy but now are classified according to cellular maturity. Acute leukemias consist of predominately immature cells; chronic leukemias are composed of more mature cells. (From The Merck Manual, 2006)|A malignant (clonal) hematologic disorder, involving hematopoietic stem cells and characterized by the presence of primitive or atypical myeloid or lymphoid cells in the bone marrow and the blood. Leukemias are classified as acute or chronic based on the degree of cellular differentiation and the predominant cell type present. Leukemia is usually associated with anemia, fever, hemorrhagic episodes, and splenomegaly. Common leukemias include acute myeloid leukemia, chronic myelogenous leukemia, acute lymphoblastic or precursor lymphoblastic leukemia, and chronic lymphocytic leukemia. Treatment is vital to patient survival; untreated, the natural course of acute leukemias is normally measured in weeks or months, while that of chronic leukemias is more often measured in months or years. (Experimental Factor Ontology, EFO_0000565)
